# MP:0001849 ear inflammation

Organism: Mus musculus
Source: Enrichr library MGI Mammalian Phenotype 2017
Set type: genes associated with a phenotype

Genes (9):
Rag1 Sall4 Eya4 Kcna1 Wdr1 Lamc2 Pla2g3 Jak1 Vdr
